Set: PMC4030454-mbo003141841st1.docx-0-Down-regulated
Species: Homo sapiens
Database: Enrichr library Rummagene signatures
Study: PMC4030454
Set type: gene sets mined from supplementary tables of open-access papers
Resource: https://rummagene.com/

Labelled down (51):
HERC6, SP110, RTP4, APOL6, APOBEC3D, PARP12, OAS3, ACE2, GMPR, GBP3, CFHR1, TRIM38, RIGI, PIK3AP1, CFH, GBP2, DTX3L, CFB, MNDA, TRIM21, GBP1, APOBEC3F, CASP1, ZNFX1, SERPING1,
UBA7, LMO2, TRIM14, STAT2, APOBEC3G, CFHR4, TMEM140, MLKL, CFHR3, BCL2L14, TLR3, APOBEC3H, NMI, PYHIN1, OAS1, ISG20, CFHR2, SAMD9L, SLC15A3, TRANK1, UBQLNL, IL4I1, STAT1, EPSTI1, BTC,
APOBEC3B
